dolichyl-phosphate-mannose-protein mannosyltransferase activity
Saccharomyces cerevisiae S288C, Gene Ontology annotations

Catalysis of the reaction: dolichyl phosphate D-mannose + protein = dolichyl phosphate + O-D-mannosylprotein.

Identifier: GO:0004169
Synonyms: dolichyl-phosphate-mannose-protein O-mannosyltransferase activity; protein O-mannosyltransferase activity
Parent terms: is a mannosyltransferase activity; is a catalytic activity, acting on a protein
Aspect: molecular function
Evidence codes: IBA biological aspect of ancestor; IDA direct assay; IEA electronic annotation; IGI genetic interaction; IMP mutant phenotype; ISA sequence alignment; ISS sequence or structural similarity

Genes annotated directly (7):
- PMT1 (dolichyl-phosphate-mannose-protein mannosyltransferase PMT1): enables, IDA PMID:21956107; IDA PMID:8367478; IMP PMID:8367478; IDA PMID:8543034; 4 more
- PMT4 (dolichyl-phosphate-mannose-protein mannosyltransferase): enables, IDA PMID:21956107; IMP PMID:21956107; IMP PMID:8585318; IEA; 1 more
- PMT6 (dolichyl-phosphate-mannose-protein mannosyltransferase PMT6): enables, IEA; IBA; ISA PMID:8904340
- PMT2 (dolichyl-phosphate-mannose-protein mannosyltransferase PMT2): enables, IDA PMID:21956107; IGI with PMT1 PMID:21956107; IGI with PMT3 PMID:21956107; IGI with PMT1 PMID:7852348; 5 more
- PMT5 (putative dolichyl-phosphate-mannose-protein mannosyltransferase PMT5): enables, IEA; IBA; ISS PMID:8923743
- PMT3 (dolichyl-phosphate-mannose-protein mannosyltransferase PMT3): enables, IEA; IBA; ISA PMID:8585318
- PMT7 (putative dolichyl-phosphate-mannose--protein mannosyltransferase): enables, IEA; IBA

Complexes and other annotated entities (2):
- PMT1-PMT2 dolichyl-phosphate-mannose-protein mannosyltransferase complex: enables, IDA PMID:21956107
- PMT4 dolichyl-phosphate-mannose-protein mannosyltransferase complex: enables, IDA PMID:12551906
